congenital bile acid synthesis defect 5
Mus musculus, Rat Genome Database disease ontology annotations

A congenital bile acid synthesis defect characterized by hepatomegaly, liver fibrosis and failure, splenomegaly, and elevated plasma levels of bile acid intermediates that has material basis in homozygous mutation in the ABCD3 gene on chromosome 1p21.

Identifier: DOID:0111066
Synonyms: ABCD3-RELATED CONDITION; CBAS5
Parent terms: is a congenital bile acid synthesis defect
Evidence codes: IAGP association of genotype and phenotype; ISO sequence orthology

Genes annotated directly (1):
- Abcd3 (ATP-binding cassette, sub-family D member 3): IAGP from MouseDO; ISO from OMIM; ISO from ClinVar PMID:25741868
